TRIM28
Homo sapiens, miEAA, TransmiR Transcription factors precursor

microRNAs (946):
hsa-let-7a-2, hsa-let-7c, hsa-let-7e, hsa-let-7f-2, hsa-let-7g, hsa-let-7i, hsa-mir-1-1, hsa-mir-100, hsa-mir-101-1, hsa-mir-101-2, hsa-mir-10392, hsa-mir-10393, hsa-mir-10394, hsa-mir-10396a, hsa-mir-10397, hsa-mir-10398, hsa-mir-10399, hsa-mir-103a-1, hsa-mir-10400, hsa-mir-10522, hsa-mir-10523, hsa-mir-10525, hsa-mir-10526, hsa-mir-10527, hsa-mir-106b,
hsa-mir-107, hsa-mir-10a, hsa-mir-11401, hsa-mir-1179, hsa-mir-1180, hsa-mir-1181, hsa-mir-1182, hsa-mir-1183, hsa-mir-1184-1, hsa-mir-1184-2, hsa-mir-1184-3, hsa-mir-1199, hsa-mir-1200, hsa-mir-1202, hsa-mir-1203, hsa-mir-1204, hsa-mir-1205, hsa-mir-1206, hsa-mir-1207, hsa-mir-12115, hsa-mir-12118, hsa-mir-12119, hsa-mir-12122, hsa-mir-12124, hsa-mir-12127,
hsa-mir-12129, hsa-mir-12130, hsa-mir-12131, hsa-mir-12135, hsa-mir-12136, hsa-mir-1225, hsa-mir-1226, hsa-mir-1227, hsa-mir-1229, hsa-mir-1233-1, hsa-mir-1234, hsa-mir-1236, hsa-mir-1237, hsa-mir-1243, hsa-mir-1244-1, hsa-mir-1244-2, hsa-mir-1244-3, hsa-mir-1244-4, hsa-mir-1247, hsa-mir-1248, hsa-mir-1252, hsa-mir-1253, hsa-mir-1255a, hsa-mir-1255b-2, hsa-mir-1258,
hsa-mir-125a, hsa-mir-125b-1, hsa-mir-125b-2, hsa-mir-126, hsa-mir-1260b, hsa-mir-1264, hsa-mir-1266, hsa-mir-1270, hsa-mir-1271, hsa-mir-1273c, hsa-mir-1273h, hsa-mir-1276, hsa-mir-1278, hsa-mir-128-1, hsa-mir-128-2, hsa-mir-1281, hsa-mir-1284, hsa-mir-1285-1, hsa-mir-1286, hsa-mir-1287, hsa-mir-1288, hsa-mir-1289-1, hsa-mir-129-2, hsa-mir-1291, hsa-mir-1292,
hsa-mir-1293, hsa-mir-1294, hsa-mir-1296, hsa-mir-1298, hsa-mir-1301, hsa-mir-1302-10, hsa-mir-1302-11, hsa-mir-1302-2, hsa-mir-1302-3, hsa-mir-1302-4, hsa-mir-1302-5, hsa-mir-1302-9, hsa-mir-1303, hsa-mir-1304, hsa-mir-1306, hsa-mir-1307, hsa-mir-130a, hsa-mir-1322, hsa-mir-133a-2, hsa-mir-1343, hsa-mir-135b, hsa-mir-137, hsa-mir-140, hsa-mir-144, hsa-mir-145,
hsa-mir-146a, hsa-mir-146b, hsa-mir-147b, hsa-mir-148a, hsa-mir-152, hsa-mir-153-1, hsa-mir-153-2, hsa-mir-1538, hsa-mir-1539, hsa-mir-155, hsa-mir-15a, hsa-mir-16-1, hsa-mir-17, hsa-mir-181a-2, hsa-mir-181b-2, hsa-mir-182, hsa-mir-1825, hsa-mir-183, hsa-mir-1843, hsa-mir-185, hsa-mir-186, hsa-mir-187, hsa-mir-188, hsa-mir-18a, hsa-mir-1908,
hsa-mir-190b, hsa-mir-191, hsa-mir-1911, hsa-mir-1912, hsa-mir-1914, hsa-mir-1915, hsa-mir-192, hsa-mir-193a, hsa-mir-194-1, hsa-mir-194-2, hsa-mir-195, hsa-mir-196a-1, hsa-mir-196b, hsa-mir-1976, hsa-mir-199a-1, hsa-mir-199b, hsa-mir-19a, hsa-mir-19b-1, hsa-mir-20a, hsa-mir-21, hsa-mir-210, hsa-mir-2110, hsa-mir-215, hsa-mir-218-1, hsa-mir-219a-1,
hsa-mir-22, hsa-mir-223, hsa-mir-2276, hsa-mir-2277, hsa-mir-2278, hsa-mir-2392, hsa-mir-23b, hsa-mir-23c, hsa-mir-24-1, hsa-mir-2467, hsa-mir-25, hsa-mir-2682, hsa-mir-26a-1, hsa-mir-26b, hsa-mir-27b, hsa-mir-28, hsa-mir-2861, hsa-mir-2909, hsa-mir-29b-2, hsa-mir-29c, hsa-mir-3064, hsa-mir-30b, hsa-mir-30c-1, hsa-mir-30d, hsa-mir-30e,
hsa-mir-3115, hsa-mir-3117, hsa-mir-3120, hsa-mir-3121, hsa-mir-3122, hsa-mir-3124, hsa-mir-3125, hsa-mir-3127, hsa-mir-3128, hsa-mir-3130-2, hsa-mir-3133, hsa-mir-3135a, hsa-mir-3136, hsa-mir-3137, hsa-mir-3138, hsa-mir-3139, hsa-mir-3140, hsa-mir-3142, hsa-mir-3143, hsa-mir-3145, hsa-mir-3146, hsa-mir-3150a, hsa-mir-3150b, hsa-mir-3151, hsa-mir-3153,
hsa-mir-3154, hsa-mir-3155a, hsa-mir-3155b, hsa-mir-3157, hsa-mir-3158-2, hsa-mir-3159, hsa-mir-3160-1, hsa-mir-3162, hsa-mir-3163, hsa-mir-3164, hsa-mir-3166, hsa-mir-3173, hsa-mir-3174, hsa-mir-3175, hsa-mir-3177, hsa-mir-3178, hsa-mir-3179-1, hsa-mir-3179-2, hsa-mir-3179-3, hsa-mir-3180-1, hsa-mir-3180-2, hsa-mir-3180-3, hsa-mir-3180-4, hsa-mir-3180-5, hsa-mir-3183,
hsa-mir-3188, hsa-mir-3192, hsa-mir-3197, hsa-mir-3198-2, hsa-mir-32, hsa-mir-3202-1, hsa-mir-3202-2, hsa-mir-320a, hsa-mir-320b-1, hsa-mir-320b-2, hsa-mir-320e, hsa-mir-324, hsa-mir-326, hsa-mir-330, hsa-mir-335, hsa-mir-33a, hsa-mir-33b, hsa-mir-340, hsa-mir-342, hsa-mir-3529, hsa-mir-3605, hsa-mir-3609, hsa-mir-361, hsa-mir-3610, hsa-mir-3611,
hsa-mir-3613, hsa-mir-3614, hsa-mir-3615, hsa-mir-3618, hsa-mir-362, hsa-mir-3620, hsa-mir-3648-2, hsa-mir-3649, hsa-mir-3650, hsa-mir-3651, hsa-mir-3652, hsa-mir-3654, hsa-mir-3655, hsa-mir-3657, hsa-mir-3658, hsa-mir-3661, hsa-mir-3662, hsa-mir-3663, hsa-mir-3665, hsa-mir-3667, hsa-mir-3671, hsa-mir-3675, hsa-mir-3677, hsa-mir-3680-1, hsa-mir-3680-2,
hsa-mir-3684, hsa-mir-3686, hsa-mir-3688-2, hsa-mir-3689a, hsa-mir-3689b, hsa-mir-3689c, hsa-mir-3689d-1, hsa-mir-3689d-2, hsa-mir-3689e, hsa-mir-3689f, hsa-mir-3691, hsa-mir-3692, hsa-mir-3714, hsa-mir-374a, hsa-mir-374b, hsa-mir-378a, hsa-mir-378d-2, hsa-mir-378e, hsa-mir-378i, hsa-mir-3907, hsa-mir-3908, hsa-mir-3909, hsa-mir-3910-2, hsa-mir-3912, hsa-mir-3913-1,
hsa-mir-3917, hsa-mir-3922, hsa-mir-3926-1, hsa-mir-3928, hsa-mir-3929, hsa-mir-3936, hsa-mir-3939, hsa-mir-3940, hsa-mir-3941, hsa-mir-3942, hsa-mir-3944, hsa-mir-3960, hsa-mir-3972, hsa-mir-3973, hsa-mir-3977, hsa-mir-3978, hsa-mir-421, hsa-mir-424, hsa-mir-425, hsa-mir-4254, hsa-mir-4256, hsa-mir-4257, hsa-mir-4263, hsa-mir-4270, hsa-mir-4273,
hsa-mir-4274, hsa-mir-4285, hsa-mir-4289, hsa-mir-4292, hsa-mir-4295, hsa-mir-4296, hsa-mir-4306, hsa-mir-4310, hsa-mir-4312, hsa-mir-4315-1, hsa-mir-4315-2, hsa-mir-4316, hsa-mir-4317, hsa-mir-4422, hsa-mir-4423, hsa-mir-4425, hsa-mir-4434, hsa-mir-4437, hsa-mir-4438, hsa-mir-4439, hsa-mir-4440, hsa-mir-4441, hsa-mir-4442, hsa-mir-4444-1, hsa-mir-4445,
hsa-mir-4447, hsa-mir-4448, hsa-mir-4449, hsa-mir-4451, hsa-mir-4453, hsa-mir-4454, hsa-mir-4457, hsa-mir-4458, hsa-mir-4460, hsa-mir-4466, hsa-mir-4467, hsa-mir-4470, hsa-mir-4471, hsa-mir-4472-2, hsa-mir-4473, hsa-mir-4474, hsa-mir-4477b, hsa-mir-448, hsa-mir-4480, hsa-mir-4481, hsa-mir-4482, hsa-mir-4484, hsa-mir-4485, hsa-mir-4488, hsa-mir-4489,
hsa-mir-4492, hsa-mir-4496, hsa-mir-4498, hsa-mir-4499, hsa-mir-449a, hsa-mir-449b, hsa-mir-449c, hsa-mir-4500, hsa-mir-4503, hsa-mir-4504, hsa-mir-4506, hsa-mir-4511, hsa-mir-4512, hsa-mir-4513, hsa-mir-4515, hsa-mir-4518, hsa-mir-4519, hsa-mir-451a, hsa-mir-4520-2, hsa-mir-4521, hsa-mir-4522, hsa-mir-4523, hsa-mir-4524a, hsa-mir-4525, hsa-mir-4526,
hsa-mir-4530, hsa-mir-4531, hsa-mir-4535, hsa-mir-4536-1, hsa-mir-4536-2, hsa-mir-455, hsa-mir-4633, hsa-mir-4635, hsa-mir-4637, hsa-mir-4638, hsa-mir-4639, hsa-mir-4641, hsa-mir-4642, hsa-mir-4644, hsa-mir-4645, hsa-mir-4646, hsa-mir-4647, hsa-mir-4648, hsa-mir-4651, hsa-mir-4653, hsa-mir-4654, hsa-mir-4655, hsa-mir-4656, hsa-mir-4657, hsa-mir-4658,
hsa-mir-4659a, hsa-mir-4659b, hsa-mir-4660, hsa-mir-4664, hsa-mir-4665, hsa-mir-4666a, hsa-mir-4667, hsa-mir-4668, hsa-mir-4671, hsa-mir-4672, hsa-mir-4673, hsa-mir-4674, hsa-mir-4676, hsa-mir-4677, hsa-mir-4680, hsa-mir-4681, hsa-mir-4683, hsa-mir-4685, hsa-mir-4687, hsa-mir-4688, hsa-mir-4698, hsa-mir-4700, hsa-mir-4703, hsa-mir-4706, hsa-mir-4707,
hsa-mir-4710, hsa-mir-4711, hsa-mir-4714, hsa-mir-4715, hsa-mir-4716, hsa-mir-4718, hsa-mir-4721, hsa-mir-4722, hsa-mir-4723, hsa-mir-4726, hsa-mir-4727, hsa-mir-4728, hsa-mir-4729, hsa-mir-4730, hsa-mir-4731, hsa-mir-4732, hsa-mir-4733, hsa-mir-4734, hsa-mir-4738, hsa-mir-4741, hsa-mir-4744, hsa-mir-4745, hsa-mir-4747, hsa-mir-4748, hsa-mir-4749,
hsa-mir-4750, hsa-mir-4751, hsa-mir-4753, hsa-mir-4754, hsa-mir-4755, hsa-mir-4761, hsa-mir-4762, hsa-mir-4764, hsa-mir-4765, hsa-mir-4766, hsa-mir-4767, hsa-mir-4769, hsa-mir-4771-2, hsa-mir-4774, hsa-mir-4775, hsa-mir-4778, hsa-mir-4781, hsa-mir-4782, hsa-mir-4784, hsa-mir-4785, hsa-mir-4786, hsa-mir-4787, hsa-mir-4794, hsa-mir-4795, hsa-mir-4796,
hsa-mir-4797, hsa-mir-4798, hsa-mir-4799, hsa-mir-4800, hsa-mir-4802, hsa-mir-4803, hsa-mir-4804, hsa-mir-484, hsa-mir-486-1, hsa-mir-491, hsa-mir-492, hsa-mir-497, hsa-mir-499a, hsa-mir-5001, hsa-mir-5003, hsa-mir-5004, hsa-mir-5006, hsa-mir-5009, hsa-mir-500a, hsa-mir-500b, hsa-mir-501, hsa-mir-5010, hsa-mir-502, hsa-mir-503, hsa-mir-504,
hsa-mir-5047, hsa-mir-5087, hsa-mir-5088, hsa-mir-5090, hsa-mir-5091, hsa-mir-5093, hsa-mir-5094, hsa-mir-514a-1, hsa-mir-514a-2, hsa-mir-5187, hsa-mir-5188, hsa-mir-5189, hsa-mir-518f, hsa-mir-5190, hsa-mir-5192, hsa-mir-5193, hsa-mir-5194, hsa-mir-520b, hsa-mir-521-1, hsa-mir-522, hsa-mir-523, hsa-mir-525, hsa-mir-532, hsa-mir-544b, hsa-mir-545,
hsa-mir-548a-3, hsa-mir-548aa-2, hsa-mir-548ac, hsa-mir-548al, hsa-mir-548am, hsa-mir-548aq, hsa-mir-548ar, hsa-mir-548as, hsa-mir-548at, hsa-mir-548au, hsa-mir-548aw, hsa-mir-548ax, hsa-mir-548b, hsa-mir-548c, hsa-mir-548d-1, hsa-mir-548d-2, hsa-mir-548e, hsa-mir-548f-1, hsa-mir-548f-2, hsa-mir-548l, hsa-mir-548n, hsa-mir-548o-2, hsa-mir-548p, hsa-mir-548s, hsa-mir-548t,
hsa-mir-548u, hsa-mir-548z, hsa-mir-550a-1, hsa-mir-550a-2, hsa-mir-550a-3, hsa-mir-550b-1, hsa-mir-550b-2, hsa-mir-551b, hsa-mir-552, hsa-mir-553, hsa-mir-554, hsa-mir-555, hsa-mir-556, hsa-mir-558, hsa-mir-5581, hsa-mir-5582, hsa-mir-5584, hsa-mir-5585, hsa-mir-5586, hsa-mir-5588, hsa-mir-559, hsa-mir-561, hsa-mir-562, hsa-mir-564, hsa-mir-567,
hsa-mir-568, hsa-mir-5682, hsa-mir-5684, hsa-mir-5687, hsa-mir-5688, hsa-mir-569, hsa-mir-5690, hsa-mir-5692a-2, hsa-mir-5692c-2, hsa-mir-5695, hsa-mir-5696, hsa-mir-5697, hsa-mir-5698, hsa-mir-5703, hsa-mir-5704, hsa-mir-5706, hsa-mir-5708, hsa-mir-571, hsa-mir-572, hsa-mir-574, hsa-mir-576, hsa-mir-577, hsa-mir-578, hsa-mir-5787, hsa-mir-579,
hsa-mir-580, hsa-mir-581, hsa-mir-582, hsa-mir-583, hsa-mir-584, hsa-mir-586, hsa-mir-589, hsa-mir-590, hsa-mir-591, hsa-mir-592, hsa-mir-593, hsa-mir-595, hsa-mir-597, hsa-mir-598, hsa-mir-601, hsa-mir-604, hsa-mir-605, hsa-mir-606, hsa-mir-607, hsa-mir-6070, hsa-mir-6073, hsa-mir-6075, hsa-mir-6077, hsa-mir-6079, hsa-mir-608,
hsa-mir-6080, hsa-mir-6081, hsa-mir-6084, hsa-mir-6089-1, hsa-mir-6089-2, hsa-mir-609, hsa-mir-6090, hsa-mir-612, hsa-mir-6124, hsa-mir-6125, hsa-mir-6127, hsa-mir-613, hsa-mir-6132, hsa-mir-614, hsa-mir-615, hsa-mir-617, hsa-mir-618, hsa-mir-619, hsa-mir-620, hsa-mir-621, hsa-mir-623, hsa-mir-624, hsa-mir-625, hsa-mir-626, hsa-mir-627,
hsa-mir-628, hsa-mir-629, hsa-mir-633, hsa-mir-634, hsa-mir-636, hsa-mir-638, hsa-mir-639, hsa-mir-640, hsa-mir-643, hsa-mir-647, hsa-mir-648, hsa-mir-650, hsa-mir-6502, hsa-mir-6503, hsa-mir-6504, hsa-mir-6505, hsa-mir-6506, hsa-mir-6508, hsa-mir-6511a-1, hsa-mir-6511b-1, hsa-mir-6511b-2, hsa-mir-6512, hsa-mir-6513, hsa-mir-6514, hsa-mir-6516,
hsa-mir-652, hsa-mir-6529, hsa-mir-658, hsa-mir-660, hsa-mir-661, hsa-mir-663a, hsa-mir-663b, hsa-mir-664a, hsa-mir-664b, hsa-mir-671, hsa-mir-6717, hsa-mir-6721, hsa-mir-6722, hsa-mir-6726, hsa-mir-6728, hsa-mir-6729, hsa-mir-6730, hsa-mir-6731, hsa-mir-6733, hsa-mir-6734, hsa-mir-6735, hsa-mir-6736, hsa-mir-6738, hsa-mir-6739, hsa-mir-6740,
hsa-mir-6741, hsa-mir-6742, hsa-mir-6743, hsa-mir-6748, hsa-mir-6749, hsa-mir-675, hsa-mir-6750, hsa-mir-6751, hsa-mir-6755, hsa-mir-6756, hsa-mir-6758, hsa-mir-6759, hsa-mir-6760, hsa-mir-6762, hsa-mir-6763, hsa-mir-6766, hsa-mir-6767, hsa-mir-6769a, hsa-mir-6769b, hsa-mir-6770-1, hsa-mir-6770-3, hsa-mir-6771, hsa-mir-6773, hsa-mir-6776, hsa-mir-6777,
hsa-mir-6779, hsa-mir-6780a, hsa-mir-6780b, hsa-mir-6781, hsa-mir-6782, hsa-mir-6783, hsa-mir-6784, hsa-mir-6786, hsa-mir-6787, hsa-mir-6788, hsa-mir-6789, hsa-mir-6791, hsa-mir-6793, hsa-mir-6794, hsa-mir-6796, hsa-mir-6797, hsa-mir-6798, hsa-mir-6799, hsa-mir-6801, hsa-mir-6802, hsa-mir-6803, hsa-mir-6804, hsa-mir-6806, hsa-mir-6808, hsa-mir-6809,
hsa-mir-6810, hsa-mir-6812, hsa-mir-6813, hsa-mir-6815, hsa-mir-6816, hsa-mir-6817, hsa-mir-6818, hsa-mir-6819, hsa-mir-6821, hsa-mir-6822, hsa-mir-6823, hsa-mir-6824, hsa-mir-6825, hsa-mir-6826, hsa-mir-6827, hsa-mir-6831, hsa-mir-6832, hsa-mir-6833, hsa-mir-6835, hsa-mir-6836, hsa-mir-6837, hsa-mir-6838, hsa-mir-6839, hsa-mir-6840, hsa-mir-6842,
hsa-mir-6843, hsa-mir-6844, hsa-mir-6845, hsa-mir-6846, hsa-mir-6847, hsa-mir-6848, hsa-mir-6849, hsa-mir-6852, hsa-mir-6853, hsa-mir-6854, hsa-mir-6855, hsa-mir-6856, hsa-mir-6857, hsa-mir-6859-1, hsa-mir-6859-3, hsa-mir-6861, hsa-mir-6862-1, hsa-mir-6862-2, hsa-mir-6863, hsa-mir-6864, hsa-mir-6865, hsa-mir-6866, hsa-mir-6867, hsa-mir-6868, hsa-mir-6869,
hsa-mir-6874, hsa-mir-6876, hsa-mir-6877, hsa-mir-6878, hsa-mir-6879, hsa-mir-6880, hsa-mir-6881, hsa-mir-6882, hsa-mir-6883, hsa-mir-6884, hsa-mir-6888, hsa-mir-6889, hsa-mir-6893, hsa-mir-6894, hsa-mir-6895, hsa-mir-7-1, hsa-mir-7-3, hsa-mir-7106, hsa-mir-7108, hsa-mir-7109, hsa-mir-7110, hsa-mir-7111, hsa-mir-7114, hsa-mir-7150, hsa-mir-7155,
hsa-mir-7156, hsa-mir-7161, hsa-mir-744, hsa-mir-759, hsa-mir-760, hsa-mir-761, hsa-mir-762, hsa-mir-764, hsa-mir-765, hsa-mir-766, hsa-mir-770, hsa-mir-7705, hsa-mir-7706, hsa-mir-7843, hsa-mir-7844, hsa-mir-7848, hsa-mir-7849, hsa-mir-7850, hsa-mir-7851, hsa-mir-7852, hsa-mir-7854, hsa-mir-7855, hsa-mir-7856, hsa-mir-7973-2, hsa-mir-7976,
hsa-mir-7977, hsa-mir-8053, hsa-mir-8055, hsa-mir-8057, hsa-mir-8064, hsa-mir-8066, hsa-mir-8072, hsa-mir-8074, hsa-mir-8075, hsa-mir-8077, hsa-mir-8078, hsa-mir-8082, hsa-mir-8086, hsa-mir-8089, hsa-mir-8485, hsa-mir-873, hsa-mir-874, hsa-mir-876, hsa-mir-877, hsa-mir-9-2, hsa-mir-9-3, hsa-mir-921, hsa-mir-922, hsa-mir-92a-1, hsa-mir-92b,
hsa-mir-93, hsa-mir-933, hsa-mir-937, hsa-mir-938, hsa-mir-939, hsa-mir-940, hsa-mir-941-1, hsa-mir-941-2, hsa-mir-941-3, hsa-mir-941-4, hsa-mir-941-5, hsa-mir-942, hsa-mir-943, hsa-mir-95, hsa-mir-96, hsa-mir-98, hsa-mir-9898, hsa-mir-9900, hsa-mir-9986, hsa-mir-99a, hsa-mir-99b
